Organism: Rattus norvegicus
Source: Gene Ontology annotations
Aspect: molecular function
Evidence codes: ISO sequence orthology

Genes annotated directly (2):
- Cdc42 (cell division cycle 42): enables, ISO
- Rhoq (ras homolog family member Q): enables, ISO

GO term: GBD domain binding
Binding to a GTPase protein binding domain (GDB) domain. The GBD is a short motif, including a minimum region of 16 amino acids, identified in proteins that bind to small GTPases such as Cdc42 and Rac.
Identifier: GO:0032427
Synonyms: Cdc42/Rac interactive binding motif binding; CRIB motif binding; P21-Rho-binding domain binding; PMD binding
Parent terms: is a protein domain specific binding
